Gene-disease associations from all sources, text mining included, DisGeNET
Organism: Homo sapiens

Congenital connective tissue disorder: FBN1
Congenital constriction of pylorus: CAVIN1
Congenital corneal dystrophy: DCN, SLC4A11
Congenital corneal opacity: SMO
Congenital craniofacial dysostosis: PDE4D, PRKAR1A, SLC25A24
Congenital cutis laxa: LOX, ALDH18A1
Congenital cystic eyeball: PRSS56
Congenital defect of the pericardium: GATA6
Congenital deficiency of intrinsic factor: CBLIF
Congenital dermal melanocytosis: HNRNPK, SMO, IRF2BPL
Congenital digestive system anomalies: CAMK2A, CAMK2B
Congenital dilatation of bladder: ACTG2
Congenital dilatation of pulmonary artery: FBN1
Congenital dilatation of ureter: TBX18, PIGN, ARID1B
Congenital dislocation: FLNB, CHST3
Congenital dislocation of knee: FLNB
Congenital disorder of glycosylation type 1B: MPI, PMM2, TMEM11, SERPINC1, OTC
Congenital disorder of glycosylation type 1C: ALG6
Congenital disorder of glycosylation type 1G: ALG12
Congenital disorder of glycosylation type 1H: ALG8, MAN1A1
Congenital disorder of glycosylation type 1J: DPAGT1
Congenital disorder of glycosylation type 1K: ALG1
Congenital disorder of glycosylation type 1L: ALG9, ATP6V0A2
Congenital disorder of glycosylation type 1X: STT3B
Congenital disorder of glycosylation type 1r: DDOST
Congenital disorder of glycosylation type 1w: STT3A, COX8A
Congenital disorder of glycosylation type 1y: SSR4
Congenital disorder of glycosylation type 2A: MGAT2
Congenital disorder of glycosylation type 2D: B4GALT1, B4GALT7
Congenital disorder of glycosylation type 2E: COG7
Congenital disorder of glycosylation, type 2G: COG1
Congenital duodenal obstruction due to malrotation of intestine: FGF10, FGFR2, EEC1, FGFR3, TP63
Congenital duplication of intestine: PIK3CA, ERBB2
Congenital dyserythropoietic anemia type IV: KLF1, GATA1
Congenital dysmotility of small intestine: TYMP, POLG, RRM2B
Congenital dysplasia: COL2A1, SHOX2
Congenital ectodermal dysplasia of face: TWIST2, RHOA, POSTN
Congenital encephalopathy: MECP2, ADAR, TCF4
Congenital epiblepharon: NCAPG2, PPP1R2C
Congenital erythroid hypoplasia: GATA1, RPS19, LOH19CR1
